Organism: Homo sapiens
Source: miEAA, NPInter mature

microRNAs (8):
hsa-miR-125a-3p, hsa-miR-29c-3p, hsa-miR-29a-3p, hsa-miR-4319, hsa-miR-361-3p, hsa-miR-29b-2-5p, hsa-miR-125b-1-3p, hsa-miR-93-3p

microRNA set: KIAA1549L
